Organism: Drosophila melanogaster
Source: Alliance of Genome Resources disease annotations
Evidence codes: IEA electronic annotation

Associated genes (1):
- Rilpl (Rab interacting lysosomal protein like): implicated via orthology, IEA based on RILPL1 (Hsa)

Disease: oculopharyngodistal myopathy 4
An oculopharyngodistal myopathy that is characterized by progressive ptosis, ophthalmoparesis, facial and masseter weakness, and muscle weakness of the distal limbs and that has material basis in heterozygous trinucleotide repeat expansion (CGG) in the 5-prime untranslated region (UTR) of the RILPL1 gene on chromosome 12q24.
Identifier: DOID:0081300
Synonyms: OPDM4
Parent terms: is a autosomal dominant disease; is a oculopharyngodistal myopathy
